Dethiobiotin
Homo sapiens, Probes & Drugs

Targets (6):
- RIN1 (Ras and Rab interactor 1): biochemical pActivity 8.0
- ABL1 (ABL proto-oncogene 1, non-receptor tyrosine kinase): biochemical pActivity 8.0
- NCOR2 (nuclear receptor corepressor 2): biochemical pActivity 5.86
- PPARG (peroxisome proliferator activated receptor gamma): biochemical pActivity 5.86
- NR2E3 (nuclear receptor subfamily 2 group E member 3): biochemical pActivity 6.83
- IDE (insulin degrading enzyme): biochemical pActivity 5.13; cellular pActivity 5.11
